Organism: Homo sapiens
Source: Probes & Drugs

Targets (4):
- ESR1 (estrogen receptor 1): agonist, antagonist; biochemical pActivity 9.27
- ESR2 (estrogen receptor 2): antagonist; biochemical pActivity 10.6
- ESRRG (estrogen related receptor gamma): inverse agonist; biochemical pActivity 7.68
- GPER1 (G protein-coupled estrogen receptor 1): agonist

Compound: Trans-hydroxytamoxifen
